Organism: Mus musculus
Source: miEAA, miRBase Seed family mature

microRNAs (2):
- mmu-miR-19b-1-5p
- mmu-miR-19b-2-5p

microRNA set: GUUUUGC
